microRNA set: 0610030E20Rik
Species: Mus musculus
Database: miEAA, miRTarBase mature

microRNAs (5):
mmu-miR-1894-5p, mmu-miR-3072-3p, mmu-miR-3092-3p, mmu-miR-743a-3p, mmu-miR-743b-3p
